Cell type: MGE_246, allen brain
Species: Homo sapiens
Database: Human Reference Atlas ASCT+B tables
Located in: gray matter of forebrain
Organ: allen brain
References: Siletti, Kimberly et al. 2022. "Transcriptomic diversity of cell types across the adult human brain." bioRxiv. https://doi.org/10.1101/2022.10.12.511898; https://doi.org/10.1101/2022.10.12.511898

Gene markers (3):
- LINC02008 (long independently transcribed non-coding RNA 2008)
- MAF (MAF bZIP transcription factor)
- SST (somatostatin)
